Gene set: ARHGAP9
Species: Homo sapiens
Database: Harmonizome dataset Pathway Commons Protein-Protein Interactions
Description: Rho GTPase activating protein 9. This gene encodes a member of the Rho-GAP family of GTPase activating proteins. The protein has substantial GAP activity towards several Rho-family GTPases in vitro, converting them to an inactive GDP-bound state. It is implicated in regulating adhesion of hematopoietic cells to the extracellular matrix. Multiple transcript variants encoding different isoforms have been found for this gene. [provided by RefSeq, Jul 2008] (NCBI Entrez Gene Database, 64333)
Link: http://www.ncbi.nlm.nih.gov/gene/64333
Set type: interacting protein
Association: protein-protein associations from low-throughput or high-throughput protein-protein interaction data
Measurement: association by data aggregation

Genes (73):
ALK, APP, CDC42, CDK13, CENPF, DGKZ, EIF4B, EPHA1, EPHB3, FASLG, FN3K, GAK, INSL6, IRF7, IRS4, ITK, ITPR3, JAK2, JAK3, KRT18, KRT74, LMNB1, MAP2K4, MAP2K7, MAP3K1,
MAP3K5, MAPK1, MAPK14, MAPK8IP3, MARK1, MEP1B, MTIF2, MYLK, NPM1, PDLIM5, PDX1, PIK3R2, PLCB2, PLCG1, PPP2R5E, PTPRK, RAB35, RAC1, RAC2, RAC3, RAD17, RBPMS, RHOA, RHOB, RHOBTB1,
RHOBTB2, RHOC, RHOD, RHOF, RHOG, RHOH, RHOJ, RHOQ, RHOT1, RHOT2, RHOU, RHOV, SH3GL3, SMAD9, SMC6, SOCS1, SOCS5, STAT3, UBASH3A, UBC, VAV1, VAV2, VAV3
